cellular response to boron-containing substance levels
Arabidopsis thaliana, Gene Ontology annotations

Any process that results in a change in state or activity of a cell (in terms of movement, secretion, enzyme production, gene expression, etc.) as a result of a stimulus reflecting the presence, absence, or concentration of boron-containing substances.

Identifier: GO:0080029
Synonyms: cellular response to boron levels
Parent terms: is a response to boron-containing substance; is a cellular response to nutrient levels; is a cellular response to chemical stimulus
Child terms with annotated genes: cellular response to boron-containing substance deprivation (1)
Aspect: biological process
Evidence codes: IDA direct assay; IEP expression pattern; IMP mutant phenotype

Genes annotated directly (5):
- BOR1 (HCO3- transporter family): involved in, IDA PMID:27449211
- BOR4 (HCO3- transporter family): involved in, IDA PMID:18048682
- DL1 (dynamin-like protein): involved in, IMP PMID:27449211
- NIP5;1 (NOD26-like intrinsic protein 5;1): acts upstream of or within, IEP PMID:18952773
- NIP6;1 (NOD26-like intrinsic protein 6;1): acts upstream of or within, IEP PMID:18952773

Further genes annotated to more specific terms (1):
WRKY6
